Organism: Rattus norvegicus
Source: miEAA, GO Annotations indirect mature

microRNAs (2):
- rno-miR-124-3p
- rno-miR-29b-3p

microRNA set: positive regulation of glutamate uptake involved in transmission of nerve impulse (GO:0051951)
